Organism: Rattus norvegicus
Source: Alliance of Genome Resources disease annotations
Evidence codes: IEA electronic annotation

Associated genes (1):
- Akap3 (A-kinase anchoring protein 3): implicated via orthology, IEA based on AKAP3 (Hsa)

Disease: spermatogenic failure 82
A spermatogenic failure characterized by multiple morphologic abnormalities of the sperm flagella that has material basis in homozygous mutation in the AKAP3 gene on chromosome 12p13.32.
Identifier: DOID:0070581
Synonyms: SPGF82
Parent terms: is a autosomal recessive disease; is a spermatogenic failure
